Organism: Homo sapiens
Source: GenCC gene-disease validity submissions

Genes (1):
- HMGCL (3-hydroxy-3-methylglutaryl-CoA lyase): definitive (autosomal recessive, ClinGen) PMID:3128690 PMID:8440722; strong (autosomal recessive, Labcorp Genetics (formerly Invitae)) PMID:8440722 PMID:9163320; definitive (autosomal recessive, Myriad Women's Health); supportive (autosomal recessive, Orphanet) PMID:19177531; 3 more

Disease: 3-hydroxy-3-methylglutaric aciduria
Identifier: MONDO:0009520
